# MEF2A (myocyte enhancer factor 2A)

Organism: Homo sapiens
Source: ChEA3 tissue library, upper GI
Content: genes co-expressed with the factor in samples of this tissue

Co-expressed genes (300):
RP11-680H20.1, GPR88, ZNF485, RP11-123M21.2, AC098614.1, RPL7AP71, RP11-529K1.3, CDC20P1, XXBAC-B476C20.10, ZGRF1, AC009133.22, GSTA9P, ZNF534, YJEFN3, SNRPCP13, RP11-163G10.2, RP4-641G12.3, SNRPCP9, CCNJ, ENTPD2, DMXL2, C8orf58, RP11-544A12.5, RPS7P4, ZEB2P1,
TGFBR3, NAGA, RP11-428P16.3, RPS18P6, ADAMTS19, AC009961.2, CXCR5, DUXAP7, CHRD, PDE1B, RPL6P29, DCAF5, BRINP1, DCAF17, RPL23AP43, CLEC4A, PCDHB2, LRRC17, RP11-252I14.1, TIMP3, DNAJB5, ZNF135, ZSWIM4, RP11-21G15.1, KCNN3,
PLEKHG7, CNTNAP1, GS1-124K5.2, RTBDN, CDH23, AC019097.7, CLIC4, MMP16, NCKAP5L, PDE3A, NKRF, CDK14, RCL1, RP11-365F18.3, RP11-29H23.5, TNRC6A, TMCO6, ZHX1-C8orf76, THBS2, FBLN1, LAMA4, NID1, FBXO3, SHISA3, RP3-522D1.2,
IMPA2, VCPIP1, NOP56P2, WRN, EPS15, C8orf34, GCK, RASL12, ZNF236, FAM174A, PUM3, BMS1P10, NCOA1, ADAM29, ZNF772, ACER1, PLEKHH2, C5orf22, GLDN, MTMR12, RP4-728D4.3, RP11-314A20.1, RP11-318A15.7, MSI1, NBPF2P,
SEC23A, WDR55, ZDHHC17, AMPD2, FBN1, KLF11, IRF7, LRRC4B, RAD17, XAGE5, XIAP, AC073052.1, RP11-47G4.1, ABCA6, CTDP1, STRN4, CTD-2533K21.1, RP11-473O4.1, FAM86GP, MCM3AP, NTN5, LMF1, LDLRAD4, TREX2, SNX13,
EFCAB13, MPDZ, CALCRL, TBX18, TRIM22, LAMTOR5P1, USP46, DHX29, DPH7, NSMAF, ZC3H11A, MEP1B, ELOA3BP, ZNF462, HOXB4, AKAP10, CDKN2C, AC007000.10, MTCYBP19, GEMIN2, ETV6, CTC-512J12.7, LAMB1, PTK2, RPS7P15,
C4orf46, MTND5P29, AP004290.1, IQSEC1, ABCB7, MAP3K1, RANBP2, SEPTIN11, TMCC3, CDH4, ABCB8, DPY19L4, BMPR2, DDR2, TRPC6, ATP6V1D, CYP7A1, RP11-844G16.1, RP11-255B23.1, RP3-403A15.1, MTHFD2L, SLC45A1, PHF14, RP11-40B20.1, U2SURP,
LRRC58, ULK3, SYNGAP1, SERPINF1, PRKACA, GDF5-AS1, AP000797.2, C2CD5, RP11-15E18.5, AOX2P, TNS2, TIAL1, CLEC4M, GSTM2, VCAM1, ATF6, SEC31A, PKN2, BRAF, RFLNB, FAM20B, CTD-2528L19.4, KLF12, GPR143, PCDHGB7,
LRP1B, TBX6, SMCO3, CLMP, PIGZ, IGFBP5, HSFX2, CAMK2G, CREBBP, RP11-3K24.3, RP11-9D8.1, CLIC1P1, C1orf54, SMC6, ADGRF5P1, COG3, C7, RPF2, TVP23CP1, ARL5C, CXXC1, AC098828.3, RC3H2, PDE5A, RILP,
ABI3BP, SIRPA, S100G, ATXN7, RABEPK, TMEM177, SNX25, TARS3, DNAJC13, RPL23AP29, ZNF75D, COL5A1, AL360294.1, ITGB1BP1, RPL21P126, TMEM165, CTD-2021A8.3, RP11-240E2.2, EMILIN2, SEC63, RXRB, ECM2, FMNL2, TAFAZZIN, NOX3,
ZNF10, BLTP1, UBBP5, TAF11, GPR108, ST8SIA5, RP11-551L14.7, PELI2, AP002381.2, SSR3, RBM26, DDX1, FAT4, NTF3, ADD3, CXCL12, SLC35B3, RP11-372E1.1, VAMP7, ADO, ELP3, AXL, NSA2, LHFPL2, NIPBL,
RBM28, SEMA6A, FOXF1, CD164, PPP1CC, DHX36, EPB41, NPHP3, AC000095.12, UVSSA, ARGFX, SLC25A52, HEG1, COL26A1, RP1-217P22.2, ASH1L, TIMP2, ZNF777, RPL37P2, NDUFA9P1, METTL16, NDUFS1, SEMA3C, NPM1P39, EIF1AXP1
